monoterpenoid metabolic process
Mus musculus, Gene Ontology annotations

The chemical reactions and pathways involving monoterpenoid compounds, terpenoids having a C10 skeleton.

Identifier: GO:0016098
Synonyms: monoterpenoid metabolism
Parent terms: is a terpenoid metabolic process
Aspect: biological process
Evidence codes: IEA electronic annotation; ISO sequence orthology

Genes annotated directly (2):
- Cyp1a2 (cytochrome P450, family 1, subfamily a, polypeptide 2): involved in, IEA; ISO
- Cyp2e1 (cytochrome P450, family 2, subfamily e, polypeptide 1): involved in, IEA; ISO
